Angina Pectoris
Homo sapiens, Harmonizome dataset HuGE Navigator Gene-Phenotype Associations

Paroxysmal chest pain that occurs with exertion or stress and is related to myocardial ischemia. (Human Phenotype Ontology, HP_0001681)

Set type: phenotype
Association: gene-phenotype associations by automated GWAS curation
Measurement: genetic association by text-mining

Genes (59):
ABCA1 ACE AGT AGTR1 ALDH2 ANGPT1 APOA1 APOB APOE C4B CCL2 CD14 CD36 CMA1 CPB2 CYBA CYP11B2 CYP2C19 DNASE1 F13A1 F2 F7 FGB GAS6 GNB3
HIF1A HLA-DRB1 ICAM1 IFNG IL10 IL1A IL6 ITGA3 ITGB3 KDR KIR2DL1 KIR2DL2 KIR2DL3 KIR2DS1 LIPC LPL MMP3 MMP9 NOS2 NOS3 NQO1 P2RY12 PECAM1 PON1 PROCR
PTGS2 SGCD TGFB1 THBD THBS1 TLR4 TNF VEGFA VEGFC
